Relations of Homo sapiens CST8 in curated interaction databases, through Pathway Commons

CST8 interacts with ADGRG6 (BioGRID) [PMID 33961781]; ARMC8 (BioGRID) [PMID 33961781]; B4GALT3 (BioGRID) [PMID 33961781]; B4GALT4 (BioGRID) [PMID 33961781]; B4GALT6 (BioGRID) [PMID 33961781]; BMP4 (BioGRID) [PMID 33961781]; C1orf146 (BioGRID) [PMID 33961781]; CDKN3 (BioGRID) [PMID 33961781]; CLSTN1 (BioGRID) [PMID 33961781]; DAG1 (BioGRID) [PMID 33961781]; DDX19B (BioGRID) [PMID 33961781]; FAM9C (BioGRID) [PMID 33961781]; GID8 (BioGRID) [PMID 33961781]; GPD1L (BioGRID) [PMID 33961781]; GSTK1 (BioGRID) [PMID 33961781]; HEATR6 (BioGRID) [PMID 33961781]; HS3ST1 (BioGRID) [PMID 33961781]; HS6ST2 (BioGRID) [PMID 33961781]; HSPA13 (BioGRID) [PMID 33961781]; IGF2R (BioGRID) [PMID 33961781]; IL17RA (BioGRID) [PMID 33961781]; IQCF2 (BioGRID) [PMID 33961781]; ITIH2 (BioGRID) [PMID 33961781]; KHK (BioGRID) [PMID 33961781]; LAMA3 (BioGRID) [PMID 33961781].
CST8 interacts with MAEA (BioGRID) [PMID 33961781]; METRNL (BioGRID) [PMID 33961781]; MGST2 (BioGRID) [PMID 33961781]; MKLN1 (BioGRID) [PMID 33961781]; NMU (BioGRID) [PMID 33961781]; PXDN (BioGRID) [PMID 33961781]; RANBP10 (BioGRID) [PMID 33961781]; RGS5 (BioGRID) [PMID 33961781]; SPCS3 (BioGRID) [PMID 33961781]; SQSTM1 (BioGRID) [PMID 33961781]; SSBP1 (BioGRID) [PMID 33961781]; STK39 (BioGRID) [PMID 33961781]; TMEM59L (BioGRID) [PMID 33961781]; TTC19 (BioGRID) [PMID 33961781]; TUBA1B (BioGRID) [PMID 33961781]; TUBB3 (BioGRID) [PMID 33961781]; TUBB8 (BioGRID) [PMID 33961781]; WDR26 (BioGRID) [PMID 33961781]; WDR54 (BioGRID) [PMID 33961781].